Organism: Homo sapiens
Source: miEAA, miRPathDB GO Biological process mature

microRNAs (3):
- hsa-miR-296-5p
- hsa-miR-223-3p
- hsa-miR-140-5p

microRNA set: eye photoreceptor cell development
